# thiamine transmembrane transporter activity

Organism: Xenopus laevis
Source: Gene Ontology annotations
Aspect: molecular function
Evidence codes: IEA electronic annotation

Enables the transfer of thiamine from one side of a membrane to the other. Thiamine is vitamin B1, a water soluble vitamin present in fresh vegetables and meats, especially liver.

Genes annotated directly (1):
- slc19a2.S (solute carrier family 19 member 2 S homeolog): enables, IEA

Further genes annotated to more specific terms (1):
slc25a19.L

Identifier: GO:0015234
Synonyms: thiamin permease activity; thiamin transmembrane transporter activity; thiamine permease activity; vitamin B1 transporter activity
Parent terms: is a vitamin transmembrane transporter activity; is a azole transmembrane transporter activity; is a sulfur compound transmembrane transporter activity
Child terms with annotated genes: thiamine pyrophosphate transmembrane transporter activity (1)
